DISC1 (Homo sapiens): relations recorded in curated interaction databases (part 2 of 2)

DISC1 interacts with MAP4K4 (IntAct/BioGRID) [PMID 29961565]; MATR3 (IntAct/BioGRID) [PMID 17043677, 29961565, 31413325]; MCF2 (IntAct) [PMID 31413325]; MCF2L (IntAct) [PMID 31413325]; MCF2L2 (IntAct) [PMID 31413325]; MCM10 (BioGRID) [PMID 33961781]; MCM3AP (IntAct) [PMID 31413325]; MED13 (IntAct) [PMID 31413325]; MED24 (IntAct) [PMID 31413325]; MED4 (IntAct) [PMID 31413325]; MED8 (IntAct) [PMID 31413325]; MEMO1 (IntAct/BioGRID) [PMID 17043677, 31413325]; MEPCE (BioGRID) [PMID 29845934]; METAP1 (IntAct) [PMID 31413325]; METTL26 (IntAct/BioGRID) [PMID 29961565]; MGAT3 (BIND) [PMID 14623284]; MICAL3 (IntAct) [PMID 31413325]; MID1 (IntAct) [PMID 31413325]; MINK1 (IntAct) [PMID 31413325]; MLLT10 (IntAct/BioGRID) [PMID 17043677, 31413325]; MMP2 (IntAct) [PMID 31413325]; MNS1 (IntAct/BioGRID) [PMID 32296183]; MOAP1 (IntAct) [PMID 31413325]; MORC2 (IntAct) [PMID 31413325]; MORF4L2 (IntAct/BioGRID) [PMID 31413325, 32296183].
DISC1 interacts with MPPED1 (IntAct/BioGRID) [PMID 17043677, 31413325]; MPPED2 (IntAct) [PMID 31413325]; MPRIP (IntAct) [PMID 31413325]; MPST (IntAct/BioGRID) [PMID 29961565]; MRPL46 (IntAct/BioGRID) [PMID 29961565]; MRPS9 (IntAct) [PMID 31413325]; MTA2 (IntAct) [PMID 31413325]; MTCL3 (IntAct) [PMID 31413325]; MTDH (IntAct/BioGRID) [PMID 29961565]; MTF2 (IntAct) [PMID 31413325]; MTMR12 (IntAct) [PMID 31413325]; MTMR2 (IntAct) [PMID 31413325]; MTX2 (IntAct) [PMID 31413325]; MVP (BioGRID) [PMID 24722188]; MXD1 (IntAct/BioGRID) [PMID 29961565]; MYCBP2 (IntAct) [PMID 31413325]; MYF6 (IntAct/BioGRID) [PMID 28514442, 33961781]; MYH10 (IntAct) [PMID 31413325]; MYH7 (IntAct/BioGRID) [PMID 12812986]; MYL6 (IntAct/BioGRID) [PMID 29961565]; MYL9 (IntAct) [PMID 20956536]; MYO5A (IntAct) [PMID 31413325]; MYT1 (IntAct) [PMID 31413325]; MYT1L (IntAct/BioGRID) [PMID 17043677, 31413325]; N4BP2 (BioGRID) [PMID 33961781].
DISC1 interacts with N4BP2L2 (IntAct) [PMID 31413325]; NAGK (IntAct) [PMID 31413325]; NAMPT (IntAct) [PMID 31413325]; NAP1L1 (IntAct) [PMID 31413325]; NAPEPLD (IntAct) [PMID 31413325]; NAV1 (IntAct/BioGRID) [PMID 31413325, 33961781]; NBAS (IntAct) [PMID 31413325]; NCK2 (IntAct/BioGRID) [PMID 32296183]; NCKAP5 (IntAct) [PMID 31413325]; NCOA5 (IntAct) [PMID 31413325]; NDE1 (BIND/IntAct/BioGRID) [PMID 14623284, 24722188, 29961565, 31413325, 33961781]; NDEL1 (BIND/IntAct/DIP/BioGRID/HPRD) [PMID 12506198, 12812986, 14962739, 17043677, 20880836, 28514442 and 4 more]; NDUFV1 (IntAct) [PMID 31413325]; NECAB1 (IntAct/BioGRID) [PMID 32296183]; NEFL (IntAct) [PMID 31413325]; NEFM (IntAct/BioGRID) [PMID 17043677, 31413325]; NELFB (IntAct) [PMID 31413325]; NEU1 (IntAct) [PMID 31413325]; NEUROD6 (IntAct) [PMID 31413325]; NEXN (IntAct/BioGRID) [PMID 29961565]; NINL (IntAct) [PMID 31413325]; NME2P1 (BioGRID) [PMID 33961781]; NME7 (IntAct/BioGRID) [PMID 32296183]; NOC4L (IntAct/BioGRID) [PMID 29961565]; NOP56 (IntAct/BioGRID) [PMID 29961565].
DISC1 interacts with NPM1 (IntAct/BioGRID) [PMID 29961565]; NR1D2 (IntAct) [PMID 31413325]; NRG3 (IntAct) [PMID 31413325]; NRP2 (IntAct) [PMID 31413325]; NSRP1 (BioGRID) [PMID 26475744]; NT5C (IntAct) [PMID 31413325]; NUB1 (IntAct) [PMID 31413325]; NUBP2 (IntAct) [PMID 31413325]; NUDT21 (IntAct/BioGRID) [PMID 29961565]; NUDT4 (IntAct/BioGRID) [PMID 29961565]; NUMA1 (IntAct) [PMID 31413325]; NUP160 (IntAct/BioGRID) [PMID 17043677, 31413325]; NUP210 (IntAct/BioGRID) [PMID 29961565]; NUP62 (BioGRID) [PMID 33961781]; NUP98 (IntAct/BioGRID) [PMID 29961565]; NXF1 (IntAct/BioGRID) [PMID 29961565]; OAT (IntAct) [PMID 31413325]; ODC1 (IntAct) [PMID 31413325]; OFD1 (BioGRID) [PMID 33961781]; OGT (IntAct) [PMID 31413325]; OLFM1 (IntAct/BioGRID) [PMID 17043677, 31413325]; OPA1 (IntAct) [PMID 31413325]; OSBPL8 (IntAct/BioGRID) [PMID 29961565]; P4HA2 (IntAct/BioGRID) [PMID 28514442]; P4HA3 (IntAct/BioGRID) [PMID 28514442, 33961781].
DISC1 interacts with PAFAH1B1 (IntAct/BioGRID) [PMID 17043677, 29961565, 31413325]; PAFAH1B2 (IntAct) [PMID 29961565]; PAK2 (IntAct) [PMID 31413325]; PALMD (IntAct) [PMID 31413325]; PAM (IntAct) [PMID 31413325]; PARP2 (IntAct) [PMID 31413325]; PAX6 (IntAct) [PMID 31413325]; PAXBP1 (IntAct) [PMID 31413325]; PBXIP1 (IntAct/BioGRID) [PMID 29961565]; PC (IntAct/BioGRID) [PMID 29961565]; PCM1 (BioGRID) [PMID 33961781]; PCNT (BIND/IntAct/HPRD) [PMID 12812986, 15094396]; PCNX4 (IntAct/BioGRID) [PMID 17043677, 31413325]; PCSK2 (IntAct) [PMID 31413325]; PDAP1 (IntAct/BioGRID) [PMID 29961565]; PDCD2L (IntAct) [PMID 31413325]; PDE4B (IntAct/BioGRID) [PMID 17043677, 31413325, 33961781]; PDE4DIP (IntAct/BioGRID) [PMID 29961565, 31413325]; PDLIM5 (IntAct) [PMID 31413325]; PDP1 (IntAct) [PMID 31413325]; PDPK1 (IntAct) [PMID 31413325]; PEG10 (IntAct) [PMID 31413325]; PELI1 (IntAct) [PMID 31413325]; PFKL (IntAct/BioGRID) [PMID 29961565]; PGAP1 (IntAct/BioGRID) [PMID 29961565].
DISC1 interacts with PGK1 (IntAct/BioGRID) [PMID 17043677, 31413325]; PGM3 (IntAct/BioGRID) [PMID 29961565]; PHF1 (IntAct/BioGRID) [PMID 32296183]; PIBF1 (BioGRID) [PMID 32296183]; PIK3C2B (IntAct) [PMID 31413325]; PIK3R1 (IntAct) [PMID 31413325]; PIK3R3 (IntAct/BioGRID) [PMID 32296183]; PIK3R4 (IntAct) [PMID 31413325]; PKM (IntAct) [PMID 31413325]; PKN1 (IntAct/BioGRID) [PMID 32296183]; PLA2G4B (IntAct) [PMID 31413325]; PLAA (IntAct) [PMID 31413325]; PLCD3 (IntAct/BioGRID) [PMID 29961565]; PLCG1 (BioGRID) [PMID 33961781]; PNMA1 (IntAct) [PMID 31413325]; POLD2 (IntAct/BioGRID) [PMID 29961565]; POLE (IntAct) [PMID 31413325]; POLR3C (IntAct/BioGRID) [PMID 32296183]; PPFIA3 (IntAct/BioGRID) [PMID 32296183]; PPFIA4 (BIND) [PMID 14623284]; PPM1E (IntAct/BioGRID) [PMID 17043677, 31413325]; PPP1CB (IntAct) [PMID 29961565]; PPP1R21 (IntAct) [PMID 31413325]; PPP2CB (IntAct) [PMID 29961565, 31413325]; PPP3CA (IntAct) [PMID 31413325].
DISC1 interacts with PPP4R1 (IntAct/BioGRID) [PMID 17043677, 31413325]; PPP5C (IntAct/BioGRID) [PMID 17043677, 31413325]; PPP6R1 (IntAct/BioGRID) [PMID 29961565]; PPP6R3 (IntAct/BioGRID) [PMID 29961565]; PRC1 (IntAct) [PMID 31413325]; PRKAR1A (IntAct) [PMID 31413325]; PRKAR1B (IntAct) [PMID 31413325]; PRKD1 (BioGRID) [PMID 33961781]; PRKN (BioGRID) [PMID 35509820]; PRMT1 (BioGRID) [PMID 34728620]; PRPF19 (IntAct) [PMID 31413325]; PRPF3 (IntAct/BioGRID) [PMID 29961565]; PRRC1 (IntAct) [PMID 31413325]; PRTG (IntAct/BioGRID) [PMID 29961565]; PSAP (IntAct) [PMID 31413325]; PSMB4 (IntAct) [PMID 31413325]; PSMC6 (IntAct) [PMID 31413325]; PSMD1 (IntAct) [PMID 31413325]; PSMD11 (IntAct) [PMID 31413325]; PSMD2 (IntAct) [PMID 31413325]; PSME1 (IntAct) [PMID 31413325]; PSPC1 (IntAct/BioGRID) [PMID 29961565, 31413325, 32296183]; PTGES3 (IntAct) [PMID 31413325]; PTK2 (IntAct) [PMID 31413325]; PTPN12 (IntAct) [PMID 31413325].
DISC1 interacts with PTPN13 (IntAct) [PMID 31413325]; PUSL1 (BioGRID) [PMID 33961781]; QARS1 (IntAct/BioGRID) [PMID 32296183]; QRICH1 (IntAct) [PMID 31413325]; QRICH2 (IntAct) [PMID 31413325]; RAB3GAP1 (IntAct) [PMID 31413325]; RABGAP1 (IntAct/BioGRID) [PMID 17043677, 31413325]; RACK1 (IntAct) [PMID 29961565]; RAD21 (IntAct/BioGRID) [PMID 17043677, 31413325]; RANBP9 (IntAct/BioGRID/HPRD) [PMID 12812986, 31413325]; RANGAP1 (IntAct/BioGRID) [PMID 29961565]; RARA (BioGRID) [PMID 29961565]; RARB (IntAct) [PMID 31413325]; RASGRF2 (IntAct) [PMID 31413325]; RASSF7 (IntAct/BioGRID) [PMID 12812986]; RB1CC1 (IntAct) [PMID 31413325]; RBBP5 (IntAct/BioGRID) [PMID 29961565]; RBM14 (IntAct/BioGRID) [PMID 29961565]; RBM26 (IntAct) [PMID 31413325]; RBM41 (IntAct/BioGRID) [PMID 32296183]; RBM6 (IntAct/BioGRID) [PMID 29961565]; RBSN (IntAct/BioGRID) [PMID 17043677, 31413325]; RECK (BioGRID) [PMID 32296183]; RET (BioGRID) [PMID 33961781]; RFWD3 (BioGRID) [PMID 33961781].
DISC1 interacts with RGPD3 (IntAct) [PMID 31413325]; RGPD5 (IntAct/BioGRID) [PMID 31413325, 33961781]; RGPD6 (IntAct/BioGRID) [PMID 31413325, 33961781]; RGPD8 (BioGRID) [PMID 33961781]; RGS7BP (IntAct) [PMID 31413325]; RHOT1 (IntAct) [PMID 32637409]; RIBC1 (IntAct/BioGRID) [PMID 28514442, 33961781]; RIMBP3 (IntAct) [PMID 31413325]; RINT1 (IntAct) [PMID 31413325]; RMND5A (IntAct) [PMID 31413325]; RNF10 (IntAct) [PMID 31413325]; RNF103 (IntAct) [PMID 31413325]; RNF123 (BioGRID) [PMID 29676528]; RNF2 (IntAct) [PMID 31413325]; RNF20 (BioGRID) [PMID 33961781]; RNF40 (IntAct/BioGRID) [PMID 31413325, 32296183, 33961781]; ROGDI (IntAct/BioGRID) [PMID 17043677, 31413325]; RPS13 (IntAct/BioGRID) [PMID 29961565]; RPS15A (IntAct/BioGRID) [PMID 29961565]; RPS25 (IntAct/BioGRID) [PMID 29961565]; RPS27A (IntAct) [PMID 29961565]; RPS7 (IntAct/BioGRID) [PMID 29961565]; RPSA (IntAct) [PMID 31413325]; RRBP1 (IntAct/BioGRID) [PMID 29961565, 31413325]; RTRAF (IntAct/BioGRID) [PMID 17043677, 31413325].
DISC1 interacts with RTTN (IntAct) [PMID 31413325]; RUFY2 (IntAct) [PMID 31413325]; RUFY3 (IntAct) [PMID 31413325]; SACS (IntAct) [PMID 31413325]; SATB2 (IntAct) [PMID 31413325]; SAV1 (IntAct) [PMID 31413325]; SBF2 (IntAct) [PMID 31413325]; SDHA (IntAct) [PMID 31413325]; SDHB (IntAct) [PMID 31413325]; SEC31A (IntAct) [PMID 31413325]; SEMA3A (IntAct/BioGRID) [PMID 29961565]; SEPHS1 (IntAct) [PMID 31413325]; SEPTIN7 (IntAct) [PMID 31413325]; SESTD1 (IntAct) [PMID 31413325]; SETDB1 (IntAct) [PMID 31413325]; SF1 (IntAct/BioGRID) [PMID 29961565]; SGSH (IntAct/BioGRID) [PMID 29961565]; SH3BP5 (IntAct/BioGRID) [PMID 17043677, 31413325]; SH3BP5L (IntAct) [PMID 31413325]; SHOC2 (IntAct/BioGRID) [PMID 29961565]; SHROOM2 (IntAct) [PMID 31413325]; SHTN1 (IntAct) [PMID 31413325]; SIAH1 (IntAct) [PMID 31413325]; SKIC8 (IntAct) [PMID 31413325]; SKIL (IntAct) [PMID 31413325].
DISC1 interacts with SKP2 (IntAct/BioGRID) [PMID 28514442, 33961781]; SLC25A23 (IntAct) [PMID 31413325]; SLIT1 (IntAct) [PMID 31413325]; SLITRK5 (IntAct) [PMID 31413325]; SMARCD1 (IntAct/BioGRID) [PMID 32296183]; SMARCE1 (BIND/IntAct/BioGRID) [PMID 14623284, 17043677, 31413325, 32296183]; SMC2 (IntAct/BioGRID) [PMID 17043677, 31413325]; SMC3 (IntAct/BioGRID) [PMID 17043677, 31413325]; SMC5 (IntAct/BioGRID) [PMID 32296183]; SMG1 (IntAct) [PMID 31413325]; SMG5 (IntAct) [PMID 31413325]; SMYD1 (IntAct/BioGRID) [PMID 32296183]; SNRNP200 (IntAct) [PMID 31413325]; SNX18 (BioGRID) [PMID 33961781]; SNX29 (BioGRID) [PMID 33961781]; SNX4 (IntAct) [PMID 31413325]; SNX5 (IntAct) [PMID 31413325]; SNX6 (IntAct/BioGRID) [PMID 17043677, 31413325, 33961781]; SNX7 (IntAct) [PMID 31413325]; SORL1 (IntAct/BioGRID) [PMID 29961565]; SPAG5 (IntAct/BioGRID) [PMID 31413325, 33961781]; SPARC (IntAct) [PMID 31413325]; SPARCL1 (IntAct/BioGRID) [PMID 17043677, 31413325]; SPATC1L (IntAct/BioGRID) [PMID 32296183]; SPATS2 (IntAct) [PMID 31413325].
DISC1 interacts with SPCS3 (IntAct/BioGRID) [PMID 29961565]; SPECC1L (IntAct/BioGRID) [PMID 29961565]; SPEF2 (IntAct) [PMID 31413325]; SPRED1 (IntAct) [PMID 31413325]; SPTAN1 (BIND/IntAct/BioGRID) [PMID 14623284, 17043677, 29961565, 31413325]; SPTBN1 (IntAct/BioGRID) [PMID 17043677, 29961565, 31413325]; SPTBN2 (IntAct) [PMID 31413325]; SPTBN4 (IntAct/BioGRID/HPRD) [PMID 12812986]; SREBF2 (IntAct) [PMID 29961565]; SRGAP2 (IntAct/BioGRID) [PMID 17043677, 31413325]; SRGAP3 (IntAct/BioGRID) [PMID 17043677, 31413325]; SRP68 (IntAct/BioGRID) [PMID 29961565]; SRP72 (IntAct) [PMID 31413325]; SRR (BioGRID) [PMID 22801410]; SSBP1 (IntAct/BioGRID) [PMID 29961565]; STAG1 (IntAct) [PMID 31413325]; STAMBP (IntAct) [PMID 31413325]; STIL (BioGRID) [PMID 33961781]; STRN (IntAct) [PMID 31413325]; STX11 (IntAct/BioGRID) [PMID 28514442, 32296183, 33961781]; STX18 (IntAct/BioGRID) [PMID 17043677, 31413325]; STX1A (IntAct) [PMID 31413325]; STX1B (IntAct) [PMID 31413325]; STXBP1 (IntAct) [PMID 31413325]; SUFU (IntAct/BioGRID) [PMID 32296183].
DISC1 interacts with SUN2 (IntAct/BioGRID) [PMID 29961565]; SUPT5H (IntAct) [PMID 31413325]; SVIL (IntAct/BioGRID) [PMID 29961565]; SWAP70 (IntAct) [PMID 31413325]; SYBU (IntAct/BioGRID) [PMID 17043677, 31413325]; SYNCRIP (IntAct/BioGRID) [PMID 29961565]; SYNE1 (IntAct/BioGRID/HPRD) [PMID 12812986, 17043677, 31413325]; SYNE2 (IntAct/BioGRID) [PMID 12812986, 17043677, 31413325]; SYNGAP1 (IntAct) [PMID 31413325]; SYNM (IntAct) [PMID 25447537]; TACC2 (IntAct) [PMID 31413325]; TAF1 (IntAct) [PMID 31413325]; TBC1D15 (IntAct) [PMID 31413325]; TBC1D5 (IntAct) [PMID 31413325]; TCAF1 (IntAct/BioGRID) [PMID 32296183]; TCEANC (IntAct/BioGRID) [PMID 32296183]; TCL1B (IntAct/BioGRID) [PMID 26186194, 28514442]; TEDC1 (BioGRID) [PMID 33961781]; TENM2 (IntAct) [PMID 31413325]; TENM4 (IntAct) [PMID 31413325]; TEX9 (BioGRID) [PMID 33961781]; TFIP11 (IntAct/BioGRID) [PMID 17043677, 31413325]; TGM2 (IntAct/BioGRID) [PMID 29961565]; THAP12 (IntAct) [PMID 31413325]; THBS1 (IntAct/BioGRID) [PMID 29961565].
DISC1 interacts with THOC1 (IntAct) [PMID 31413325]; TIAM2 (IntAct/BioGRID) [PMID 17043677, 31413325]; TJP2 (IntAct/BioGRID) [PMID 29961565]; TLN1 (IntAct) [PMID 31413325]; TM7SF2 (IntAct/BioGRID) [PMID 29961565]; TMEM109 (IntAct/BioGRID) [PMID 29961565]; TMOD3 (IntAct/BioGRID) [PMID 29961565]; TNIK (IntAct/BioGRID) [PMID 17043677, 29961565, 31413325, 32707033]; TNKS (IntAct/BioGRID) [PMID 17043677, 31413325, 33961781]; TNKS2 (IntAct/BioGRID) [PMID 22153077, 31413325, 33961781]; TNPO1 (IntAct) [PMID 31413325]; TNS2 (BIND) [PMID 14623284]; TOP1 (IntAct/BioGRID) [PMID 29961565]; TPM2 (IntAct/BioGRID) [PMID 29961565]; TPM3 (IntAct/BioGRID) [PMID 29961565]; TPM4 (IntAct/BioGRID) [PMID 29961565]; TRAF3 (IntAct) [PMID 31413325]; TRAF3IP1 (IntAct/BioGRID/HPRD) [PMID 12812986, 17043677, 31413325]; TRAF4 (IntAct/BioGRID) [PMID 32296183]; TRANK1 (IntAct) [PMID 31413325]; TRAPPC10 (IntAct) [PMID 31413325]; TRIM27 (IntAct/BioGRID) [PMID 31413325, 33961781]; TRIM29 (IntAct/BioGRID) [PMID 32296183]; TRIM37 (IntAct/BioGRID) [PMID 31413325, 33961781]; TRIM52 (BioGRID) [PMID 33961781].
DISC1 interacts with TRIM67 (IntAct/BioGRID) [PMID 31413325, 36215168]; TRIM68 (IntAct/BioGRID) [PMID 32296183]; TRIO (IntAct/BioGRID) [PMID 17043677, 31413325]; TRIP11 (IntAct/BioGRID) [PMID 31413325, 33961781]; TRIP12 (IntAct) [PMID 31413325]; TSC1 (IntAct) [PMID 31413325]; TSGA10 (IntAct/BioGRID) [PMID 32296183]; TSPOAP1 (BioGRID) [PMID 24722188]; TSR2 (IntAct/BioGRID) [PMID 32296183]; TTC23 (IntAct/BioGRID) [PMID 32296183]; TTC3 (IntAct) [PMID 31413325]; TTLL12 (IntAct) [PMID 31413325]; TUBA1A (IntAct) [PMID 31413325]; TUBB (IntAct/BioGRID) [PMID 17043677, 31413325]; TUBB2A (IntAct/BioGRID) [PMID 17043677, 31413325]; TUBB2B (IntAct) [PMID 31413325]; TUBB3 (IntAct) [PMID 31413325]; TUBG1 (IntAct) [PMID 12812986]; TUBG2 (IntAct) [PMID 31413325]; TYRO3 (IntAct) [PMID 31413325]; UACA (IntAct) [PMID 31413325]; UBA1 (IntAct) [PMID 31413325]; UBA52 (IntAct) [PMID 29961565]; UBAC1 (IntAct) [PMID 31413325]; UBAP2L (IntAct/BioGRID) [PMID 29961565].
DISC1 interacts with UBASH3A (IntAct/BioGRID) [PMID 32296183]; UBASH3B (IntAct/BioGRID) [PMID 32296183]; UBB (IntAct) [PMID 29961565]; UBC (IntAct) [PMID 29961565]; UBE3A (IntAct) [PMID 31413325]; UBE4A (IntAct) [PMID 31413325]; UBR4 (IntAct) [PMID 31413325]; UBR5 (IntAct/BioGRID) [PMID 29961565, 31413325]; ULK1 (IntAct) [PMID 31413325]; ULK4 (IntAct) [PMID 31413325]; USP11 (IntAct) [PMID 31413325]; USP2 (IntAct/BioGRID) [PMID 32296183]; USP32 (IntAct) [PMID 31413325]; USP33 (IntAct) [PMID 31413325]; USP34 (IntAct) [PMID 31413325]; USP54 (BioGRID) [PMID 33961781]; USP6 (IntAct) [PMID 31413325]; USP7 (IntAct/BioGRID) [PMID 29961565]; USPL1 (IntAct) [PMID 31413325]; UTRN (IntAct/BioGRID) [PMID 17043677, 31413325]; VAPA (IntAct) [PMID 31413325]; VCAN (IntAct) [PMID 31413325]; VCP (IntAct) [PMID 31413325]; VEZT (IntAct) [PMID 31413325]; VIRMA (IntAct/BioGRID) [PMID 29961565].
DISC1 interacts with VPS16 (IntAct/BioGRID) [PMID 29961565]; VPS18 (BioGRID) [PMID 33961781]; VPS35 (IntAct) [PMID 31413325]; VPS51 (IntAct) [PMID 31413325]; VPS8 (IntAct) [PMID 31413325]; VPS9D1 (IntAct) [PMID 31413325]; WDR11 (IntAct/BioGRID) [PMID 29961565]; WDR26 (IntAct) [PMID 31413325]; WDR47 (IntAct) [PMID 31413325]; WDR62 (BioGRID) [PMID 33961781]; WHAMMP3 (BioGRID) [PMID 33961781]; WWP1 (IntAct) [PMID 31413325]; XPNPEP1 (IntAct/BioGRID) [PMID 17043677, 31413325]; XPO5 (IntAct) [PMID 31413325]; XRCC6 (IntAct/BioGRID) [PMID 29961565]; XRN2 (IntAct/BioGRID) [PMID 17043677, 29961565, 31413325]; YTHDC2 (IntAct) [PMID 31413325]; YWHAB (IntAct) [PMID 31413325]; YWHAE (IntAct/BioGRID) [PMID 17043677, 29961565, 31413325]; YWHAG (BioGRID/HPRD) [PMID 12506198]; YWHAQ (IntAct/BioGRID) [PMID 17043677, 31413325]; YWHAZ (IntAct/BioGRID) [PMID 17043677, 31413325]; ZBED4 (IntAct) [PMID 31413325]; ZFPL1 (IntAct/BioGRID) [PMID 29961565]; ZHX1-C8orf76 (BioGRID) [PMID 33961781].
DISC1 interacts with ZMIZ2 (IntAct) [PMID 31413325]; ZMYM2 (IntAct) [PMID 31413325]; ZMYM3 (IntAct) [PMID 31413325]; ZNF124 (IntAct/BioGRID) [PMID 32296183]; ZNF197 (IntAct/BioGRID) [PMID 17043677, 31413325]; ZNF263 (IntAct) [PMID 31413325]; ZNF318 (BioGRID) [PMID 33961781]; ZNF365 (IntAct/BioGRID) [PMID 17043677, 31413325, 33961781]; ZNF548 (IntAct) [PMID 31413325]; ZNF655 (BioGRID) [PMID 33961781]; ZNF76 (IntAct/BioGRID) [PMID 32296183]; ZRANB1 (BioGRID) [PMID 35944360]; ZSCAN1 (IntAct) [PMID 31413325]; ZSCAN23 (BioGRID) [PMID 33961781].
DISC1 is in a complex with DRD2 (CORUM) [PMID 25433637]; FEZ1 (CORUM) [PMID 12874605]; HTT (CORUM) [PMID 28263187]; PDE4B (CORUM) [PMID 16293762, 28263187]; RHOT1 (CORUM) [PMID 24092329]; TRAK1 (CORUM) [PMID 24092329]; ZNF365 (CORUM) [PMID 19191256].